# inflammatory bowel disease

Organism: Homo sapiens
Source: Harmonizome dataset DISEASES Experimental Gene-Disease Association Evidence Scores
Set type: disease
Association: gene-disease associations by integrating evidence from experimental studies
Measurement: genetic association by data aggregation from genome-wide association and other genetic association studies

An intestinal disease characterized by inflammation located_in all parts of digestive tract. (Human Disease Ontology, DOID_0050589)

Genes (321):
IKZF3, ZMIZ1, SNX20, HLA-C, CCL7, ZGPAT, IL27, MUC19, RNASET2, CARD9, SMAD3, HLA-DRB1, CDC37, APEH, NR5A2, TNFAIP3, KSR1, IFNG, SP140, CUX2, UBE2L3, ATF6B, TNXB, IFNGR2, PRM1,
RORC, EMSY, PPM1G, ADCY3, TSPAN14, FUT2, FEN1, RSBN1, STAT3, AMZ1, FOSL2, GNA12, AMT, SLC7A10, IKZF1, THEMIS, GPR183, THADA, PUS10, UBAC2, GPR65, HORMAD2, MTMR3, NXPE1, CD40,
TRAF3IP2, PLCL1, EPO, SCAMP3, LACC1, BLTP1, DENND1B, INTS11, TUBD1, CD6, ZNF831, TYK2, CEP43, FCGR2A, IL18RAP, BANK1, TNFRSF14, IL1R1, CPEB4, PNKD, PTOV1, ANKRD55, TMBIM1, NFKB1, DAP,
MAMSTR, AASDHPPT, PIK3C2B, PLCG2, SORCS2, CLN3, NOTCH2, TAGAP, TMEM258, RNF186, STAT4, RPS6KA4, GCKR, ZPBP2, MAP3K8, RIT1, ICOSLG, FCAR, GPR35, KPNA7, CRTC3, CXCR2, LSP1, ZNF365, ERAP2,
PPP5C, BACH2, RAD51B, VEGFA, TNFRSF6B, FIBP, LRRK2, RSPO3, HINT1, SLMAP, CRADD, AKAP11, TMEM174, TM9SF4, PRDX5, ITGAL, LPXN, PLAU, C10orf55, DNMT3A, CDKAL1, ITLN1, CEP72, PTGER4, DNMT3B,
NRG3, TRAM2, PRKCB, CTIF, SLC39A11, NUP153, NDFIP1, TNFSF8, ACSL6, PTGIR, GIPC2, IL2RA, PRXL2B, CCL25, MST1, AUH, JAZF1, CYLD, RASGRP1, PARK7, SPMIP7, CD226, SBNO2, FBLN2, TMEM17,
NXN, OTUD3, PER3, CXCR5, TUBGCP4, IPMK, ELF1, HDAC7, SLC43A3, TEX9, TSPAN18, PRDM1, PTPN22, OSGIN2, IL10, DUSP16, MAML2, C1orf141, SFMBT1, NKX2-3, WNT2, AK5, IL23R, SPRED2, SLC35D1,
TMEM135, RGS14, SBSPON, PTGER3, EIF6, HOXA13, PHACTR2, FAP, IRF5, NKD1, SLCO6A1, SLAIN2, HLA-DQA2, EP300, HHEX, SKAP2, GSDMB, CXCL5, PTPN2, ZFP90, RGS18, IL7R, CDH3, SEMA3D, PTPN1,
LSM4, ATG16L1, FBXO9, P4HA2, SLC26A3, WNT4, CARINH, TNFSF18, NUP42, PTMAP5, PHOX2B, IL26, ZNF767P, MRGPRX4, SLC22A4, PSMB10, KIF21B, IL17REL, NOTCH4, IL3, HMHB1, TCTA, HLA-DQA1, ZNF300, FCHSD2,
NICN1, LYRM4, RHOA, IRGM, CUL2, NELL1, BSN, BCAS3, AQP12B, CAMK1G, POU5F1, C2CD3, AKR1B1, PRRT1, ADAD1, DAG1, GRK5, RAB32, JAK2, CSF2, INAVA, TAFA1, UTS2, INSL4, F11,
USP4, TNFSF15, NOD2, DLD, SLC36A4, SLC22A23, TXNL4A, YWHAZ, LINC02914, HLA-A, EDN3, HDAC9, TMEM170A, IRF1, TSKU, CCL2, MRPS22, GJB2, MYH13, ACBD3, RBM26, CIITA, AIF1, HERC2, B4GALNT1,
RSPO2, CCNY, UST, DNAI4, BPIFB4, PCDH9, MKX, CDC42SE2, CARD8, ZP2, BATF, SATB2, TMEM47, IL19, RAPGEF6, IQCB1, TET2, HLA-DOB, CLK3, NEDD4L, MIER1, CD28, SNAPC4, ARID3B, MUSK,
FOXP2, COQ8A, DNAJC13, CAVIN1, SH3BP4, FBXL17, LAMB1, GRP, ADARB2, CACNA2D1, BCKDHB, IL12B, ARPC2, GPC5, CDH13, FAM234B, TRIM27, RUNX3, BMPER, ADAMTS20, CIBAR2
